GO term: fatty acid synthase activity
Species: Xenopus laevis
Database: Gene Ontology annotations
Description: Catalysis of the reaction: acetyl-CoA + n malonyl-CoA + 2n NADPH + 2n H+ = long-chain fatty acid + n+1 CoA + n CO2 + 2n NADP+.
Identifier: GO:0004312
Synonyms: fatty-acid synthase activity
Parent terms: is a acyltransferase activity, transferring groups other than amino-acyl groups
Aspect: molecular function
Evidence codes: IEA electronic annotation

Genes annotated directly (1):
- fasn.L (fatty acid synthase L homeolog): enables, IEA
